Organism: Homo sapiens
Source: miEAA, TransmiR Transcription factors precursor

microRNAs (11):
hsa-mir-1302-3, hsa-mir-8078, hsa-mir-10396a, hsa-mir-12136, hsa-mir-663a, hsa-mir-8089, hsa-mir-8075, hsa-mir-3648-2, hsa-mir-4521, hsa-mir-4485, hsa-mir-760

microRNA set: RBL1
